# isotype switching

Organism: Macaca mulatta
Source: Gene Ontology annotations
Aspect: biological process
Evidence codes: IBA biological aspect of ancestor; IEA electronic annotation

The switching of activated B cells from IgM biosynthesis to biosynthesis of other isotypes of immunoglobulin, accomplished through a recombination process involving an intrachromosomal deletion involving switch regions that reside 5' of each constant region gene segment in the immunoglobulin heavy chain locus.

Genes annotated directly (1):
- SANBR (SANT and BTB domain regulator of CSR): involved in, IBA; IEA

Genes annotated directly: involved in, IEA (6):
- NXPE3 (neurexophilin and PC-esterase domain family member 3)
- BATF (basic leucine zipper ATF-like transcription factor)
- NBN (nibrin)
- CD40LG (CD40 ligand)
- PCYT1A (phosphate cytidylyltransferase 1A, choline)
- EXOSC3 (exosome component 3)

Identifier: GO:0045190
Synonyms: class switch recombination; class switching; isotype switch recombination
Parent terms: is a somatic recombination of immunoglobulin genes involved in immune response; is a B cell activation involved in immune response
